warfarin resistance
Homo sapiens, DISEASES (Jensen lab), knowledge channel; confidence from 1 to 5

An inherited metabolic disorder that is characterized by a high tolerance for the drug warfarin.

Identifier: DOID:0080665
Synonyms: Coumarin Resistance; poor metabolism of coumarin
Parent terms: is a inherited metabolic disorder

Genes annotated directly: confidence 5, MedlinePlus (7):
ABCB1 NQO1 CYP2A6 UGT1A1 CYP4F2 VKORC1 CALU
